NB7
Homo sapiens, Harmonizome dataset Sanger Dependency Map Cancer Cell Line Proteomics

cell line derived from Neuroblastoma Metastasis (Cell Model Passports, SIDM00156)

Link: https://cellmodelpassports.sanger.ac.uk/passports/SIDM00156
Set type: cell line
Association: gene-cell line associations by differential expression of genes across cell lines
Measurement: protein expression by mass spectrometry

Higher abundance (99):
AARS2, ABT1, ALDH18A1, ALDH5A1, ALYREF, APOE, ATP2B1, ATRX, BCAM, BCLAF1, BUB1B, CBX1, CCDC59, CENPV, CEP57, CLPX, CNST, CNTRL, COA4, COIL, COL18A1, COX6C, CTSC, DCP1A, DDX10,
DDX28, DDX47, DHX9, DLAT, ESF1, FTSJ3, GATB, HMGA2, HNRNPA0, HNRNPDL, HSPA9, LOC105371745, LOC105375028, LRRN4, LUC7L3, MBLAC2, MDN1, MFGE8, MRPL10, MRPL12, MRPL13, MRPL14, MRPL15, MRPL17, MRPL18,
MRPL21, MRPL28, MRPL30, MRPL34, MRPL38, MRPL39, MRPL40, MRPL44, MRPL45, MRPL46, MRPL48, MRPL49, MRPL53, MRPL55, MRPS18A, NARS2, NDUFAF4, NDUFB2, NDUFB7, NDUFB9, NDUFS3, NDUFS5, NHERF1, NOP14, NOP9,
PALS1, PODXL, POGZ, PRIM1, PUM3, RBM19, RBM4, RBMX, REEP4, RRP1, RRP1B, RSF1, SNRPA1, SNRPB2, SREK1, SRSF1, TACO1, TARS2, TIMM13, TIMM8B, TRAP1, UTP18, VPS37C, WDR18

Lower abundance (99):
NR2C2, TAB1, PRPSAP1, PTPRE, ITSN2, ZC3HAV1, UBE2Z, PFDN4, RPAP3, AP1S1, PDXDC1, DYNLRB1, GPX4, RUFY1, ASPM, GLCE, PSMF1, CERS1, DBR1, PREP, SEPHS2, JUND, TXLNA, CNN1, DHX57,
NACA2, FUCA1, IMPDH1, BCAT1, CDC42BPB, BRK1, KCTD15, TUBGCP3, COPB1, ZFAND1, DRG1, COL4A2, GYG1, NCALD, PGK2, PRMT2IP, NFIC, CAP1, PRKAA1, VIP, PDCD6IP, NEK5, SMS, PEX19, UBA3,
ATG3, MYH9, RELA, LRRFIP1, SCYL1, WASF2, ARFIP1, ITCH, SHTN1, KLF5, RBX1, MAP4, FAF1, CAPZA1, COPG1, EML2, LANCL1, TSG101, ORC1, RABIF, GPSM1, RIC8A, COPZ1, PATL1, RSBN1L,
PPP3CA, CFAP47, TNPO3, SIRT6, TNC, YWHAB, PCIF1, SHPK, SMG5, DYNC1H1, YTHDF2, RTN1, EXOC1, EXOC3, UBFD1, STAT3, USE1, COPB2, ZNF318, UBIAD1, TAX1BP1, TUBB6, FAM120A, MYH11
